ZBED3 (zinc finger BED-type containing 3)
Homo sapiens, ChEA3 tissue library, cervix

Content: genes co-expressed with the factor in samples of this tissue

Co-expressed genes (300):
MAZ, ZSWIM9, CERS2, FAM86C1P, SKOR1, CTDNEP1, ALDH3B1, COQ9, POLDIP2, GLIS2, DDN, DEXI, ALG1L9P, HEBP1, MYG1, MANEAL, TGFBR3L, SORD, SPNS1, NOP53, PRDM11, DHRS4L2, AC012314.1, AC012314.2, AC012314.3,
AC012314.4, AC012314.5, AC012314.6, SLC25A1P5, SYNM, SORBS3, NAA60, RP11-51F16.9, ATF7, DHRS4, CARHSP1, RBAK-RBAKDN, KRT8P33, CICP16, MRPS2, DDX19B, HSD11B2, VPS52, RP11-723O4.3, ARL6IP4, PCBP4, RITA1, DNAJC4, HOXA7, FAM86B2,
RP11-551L14.8, ZBTB45, ACBD6, GPS2, AK1, RP11-134G8.6, PRPF31, RNF26, CTC-471F3.5, NUCB1, NME2, RP11-10K17.3, HOXA11, PARP16, PINK1, LMNTD2, NOB1, YPEL3, ZNF593, NEU4, GAL3ST2, FTCD, VPS51, CDIPTOSP, RPL13AP25,
CTC-459F4.6, FN3KRP, GCOM1, IGSF5, BMP8A, AMPD2, EHMT2, RPL23AP42, PCBP1, WDTC1, DFFBP1, HMGB3P20, RP11-894J14.5, MYL6B, HOXA10, SULT1A2, JMJD8, C14orf93, MLEC, EOLA1, FADD, DLGAP4, OVCA2, NRN1L, SLC9A3,
OS9, ORAI3, RPL13P12, TEX14BP, GSTM4, ZBTB46, LIAT1, CTD-2575K13.6, PDXDC1, CTD-2574D22.6, TRIM7, EEF2KMT, SMCO4, SPDYE12, GFER, HOXA6, STUB1, RP11-55J15.2, EOLA2, VIPR2, CDK3, ENG, NDUFV2P1, MAGEB17, UNC13B,
PLP1, IMP3, ZNF710, SMPDL3B, RBFA, RP13-608F4.5, ZNF629, RFX5, KRT8P46, ST7, PA2G4, IFNWP19, CHRM3, AC027682.1, FKBP4, RPL37A, MC1R, THTPA, HNRNPCP7, PCBP2, SEPTIN3, CDRT15P1, RP11-403F21.4, UNC119B, FOXC1,
RCC1L, KCTD21, RAB3A, ADGRF5P1, DEPTOR, MT1DP, C1QTNF3-AMACR, SLC25A24P1, RHOBTB2, MTX1, MARCHF8, NUDT14, LRRC37A6P, ENPP7P8, SELENON, ISL1, BTNL10P, THAP3, RP11-456N14.6, NBEAP3, CCDC86, TRABD2B, KDM8, BRD3OS, CCDC33,
BET1L, F10, LMF1, RP11-384K6.6, RIPOR1, SERGEF, SLC12A5, E2F4, RNF2P1, RP11-274B21.2, LA16C-60H5.7, SVIL2P, RBPMS, PPP1R9B, AP000347.4, SETMAR, HOXC10, NBPF6, ALX3, AC010091.1, INCA1, DCST1, C16orf46, SIGLEC16, SUV39H1,
LA16C-306E5.2, RAB1B, RP4-777O23.3, RP11-392E22.5, XXBAC-BPG181B23.6, NBPF4, ILK, MICD, BEND3P3, TMEM139, AC068134.10, HLA-K, SLC38A3, ANTXRL, SLC2A13, HLA-J, PPIEL, ATXN2L, ZP3RP, WNT11, C1QTNF9B, FURIN, ADGRD1, DRICH1, CYP4F35P,
SI, KCNE2, RP11-250H24.2, MBLAC1, LRRC37A15P, HLA-H, SLC39A12, ZNF550, RP11-40F6.1, CELF6, CCDC183, UBAP2L, RP11-69H7.2, VWA7, PDPK2P, DUXAP8, CD101, RP3-465N24.5, GRAMD1A, RP11-335G20.7, RP11-274B21.3, POLD2, CFAP410, TUBA8, RP11-464D20.2,
GTF3C2, C3orf80, SORD2P, RP11-195F19.5, NUPR2, FAM86HP, CH17-478G19.2, KRTAP5-11, RPL23AP1, RPL13A, ANKRD20A9P, RP11-141C7.5, AGAP12P, CDRT15, DAP, HCG4P7, HLF, AP000304.12, MRPL37, PDE2A, RP4-631H13.6, RP11-213G2.1, FAM86DP, SIX5, RP11-763B22.3,
HCG9P5, FSTL5, HOXB7, RP11-23J9.6, ADAM21, CSPG4P13, MYO1H, SNF8, GPR162, CPO, LBX2, FAM25EP, HNRNPCP2, RP11-1280N14.3, PPP2R2B, MAPK8IP1, CHRM1, POTEB3, RP11-77K12.5, VEGFB, RPTN, CA7, SIX2, OR8T1P, RP1-302G2.5
